CDK2AP2
Homo sapiens, miEAA, NPInter mature

microRNAs (28):
- hsa-miR-106a-3p
- hsa-miR-1197
- hsa-miR-1207-3p
- hsa-miR-126-3p
- hsa-miR-1321
- hsa-miR-15a-3p
- hsa-miR-17-3p
- hsa-miR-1909-3p
- hsa-miR-2053
- hsa-miR-20a-3p
- hsa-miR-20b-3p
- hsa-miR-2278
- hsa-miR-24-2-5p
- hsa-miR-3163
- hsa-miR-3173-3p
- hsa-miR-340-3p
- hsa-miR-374b-3p
- hsa-miR-410-3p
- hsa-miR-4253
- hsa-miR-4270
- hsa-miR-448
- hsa-miR-452-3p
- hsa-miR-545-3p
- hsa-miR-548p
- hsa-miR-577
- hsa-miR-585-3p
- hsa-miR-889-3p
- hsa-miR-93-3p
